microtubule-based process
Danio rerio, Gene Ontology annotations

Any cellular process that depends upon or alters the microtubule cytoskeleton, that part of the cytoskeleton comprising microtubules and their associated proteins.

Identifier: GO:0007017
Parent terms: is a cellular process
Child terms with annotated genes: microtubule cytoskeleton organization (253); microtubule-based movement (202); microtubule organizing center organization (33); spindle elongation (4); spindle midzone assembly (6)
Aspect: biological process
Further genes annotated only to more specific terms: 386
Evidence codes: IEA electronic annotation

Genes annotated directly: involved in, IEA (17):
pafah1b1b si:ch211-114n24.6 tubb2b dnal4a dctn2 tuba2 tuba1b poc1b dnah2 tubb6 pafah1b1a tubb1 rsph1 tuba4l poc1a tuba1c tube1
